microRNA set: Systemic lupus erythematosus susceptibility
Species: Homo sapiens
Database: miEAA, MNDR precursor

microRNAs (20):
hsa-mir-299 hsa-mir-494 hsa-mir-24-1 hsa-mir-142 hsa-mir-342 hsa-mir-298 hsa-mir-21 hsa-mir-409 hsa-mir-501 hsa-mir-188 hsa-mir-17 hsa-mir-198 hsa-mir-324 hsa-mir-214 hsa-mir-184 hsa-mir-296 hsa-mir-383 hsa-mir-196a-1 hsa-mir-141 hsa-mir-206
